Organism: Mus musculus
Source: PathWhiz, Enrichment Map gene sets
Note: members projected from human orthologs

Genes (25):
Adra1a, Atp1a1, Atp1a2, Atp1a3, Atp1b1, Atp1b2, Atp1b3, Cacna1a, Cacna2d2, Cacnb1, Chrna4, Chrnb2, Drd1, Grin1, Grin2a, Htr1a, Kcnd2, Oprm1, Pcsk2, Pomc, Scn10a, Scn1b, Slc6a2, Slc6a3, Slc6a4

Pathway: Remifentanil Action Pathway
Identifier: PW000422
